Organism: Mus musculus
Source: Mouse Genome Informatics, Mammalian Phenotype annotations of single-gene genotypes

Genes whose perturbation gives this phenotype (4):
- Foxb1 (forkhead box B1): Foxb1<tm1Blh>/Foxb1<tm1Blh> PMID:9118797; Foxb1<tm1Lby>/Foxb1<tm1Lby> PMID:11170346
- Inhbb (inhibin beta-B): Inhbb<tm1Jae>/Inhbb<tm1Jae> PMID:8125256
- Mrtfa (myocardin related transcription factor A): Mrtfa<tm1Swm>/Mrtfa<tm1Swm> PMID:16847333; Mrtfa<tm1Eno>/Mrtfa<tm1Eno> PMID:16847332
- Oxt (oxytocin): Oxt<tm1Wsy>/Oxt<tm1Wsy> PMID:10026810

Phenotype: galactostasis
abnormal accumulation of milk within the mammary gland alveoli and ducts due to failure of ejection (letdown) from the gland; may be associated with nipple anatomic abnormalities
Identifier: MP:0013718
Synonyms: failure of milk ejection; milk ejection failure; milk stasis
Parent terms: is a abnormal milk ejection
